Relations of Homo sapiens ARF5 in curated interaction databases, through Pathway Commons

ARF5 interacts with A4GNT (IntAct/BioGRID) [PMID 26186194, 28514442, 33961781]; ACACA (BioGRID) [PMID 35844135]; ACADM (BioGRID) [PMID 26344197]; ACY3 (IntAct/BioGRID) [PMID 32296183]; ADAM11 (BioGRID) [PMID 33961781]; AGR2 (BioGRID) [PMID 30575818]; AKAP1 (BioGRID) [PMID 34079125]; ALDH5A1 (BioGRID) [PMID 26344197]; ALPI (IntAct/BioGRID) [PMID 28514442, 33961781]; ANLN (BioGRID) [PMID 33961781]; AP1B1 (HPRD) [PMID 11926829]; AP3B1 (BioGRID) [PMID 11926829, 35844135]; AP3D1 (BioGRID) [PMID 35844135]; AP3S1 (BioGRID) [PMID 35844135]; AP4E1 (BioGRID) [PMID 35844135]; AP4M1 (BioGRID) [PMID 35844135]; APLNR (IntAct/BioGRID) [PMID 28514442, 33961781]; APP (IntAct/BioGRID) [PMID 25959826]; ARAF (BioGRID) [PMID 36736316]; ARCN1 (BioGRID) [PMID 35844135]; ARF1 (BioGRID) [PMID 26344197, 33961781]; ARF3 (BioGRID) [PMID 33961781]; ARF4 (BioGRID) [PMID 33961781, 35271311]; ARF6 (BioGRID) [PMID 34079125]; ARFGAP2 (BioGRID) [PMID 35844135].
ARF5 interacts with ARFGAP3 (BioGRID) [PMID 35844135]; ARFIP1 (BioGRID) [PMID 9038142, 35844135]; ARFIP2 (BioGRID/HPRD) [PMID 9038142, 11478794, 35844135]; ARHGAP21 (BioGRID) [PMID 35844135]; ARL4C (IntAct/BioGRID) [PMID 28514442, 33961781]; ARL5B (BioGRID) [PMID 33961781]; ASAP2 (HPRD) [PMID 10749932]; BAG1 (BioGRID) [PMID 34428256]; BLVRA (BioGRID) [PMID 26186194]; BRAF (BioGRID) [PMID 36736316]; CAMK4 (BioGRID) [PMID 35844135]; CBX7 (IntAct/BioGRID) [PMID 24981860]; CDC5L (BioGRID) [PMID 20467437]; CDH13 (IntAct/BioGRID) [PMID 28514442]; CFTR (IntAct) [PMID 29924966, 36012204]; CHMP4B (BioGRID) [PMID 31586073]; CLINT1 (BioGRID) [PMID 35844135]; CLN3 (BioGRID) [PMID 23464991]; CLPP (BioGRID) [PMID 32628020]; CNDP1 (BioGRID) [PMID 26186194]; COPA (BioGRID) [PMID 35271311]; COPB1 (BioGRID) [PMID 35844135]; COPB2 (BioGRID) [PMID 35271311]; COPE (BioGRID) [PMID 35271311]; COPG1 (BioGRID) [PMID 35844135].
ARF5 interacts with COPG2 (BioGRID) [PMID 35844135]; COPZ1 (BioGRID) [PMID 35271311, 35844135]; CTBP1 (BioGRID) [PMID 35831314, 35844135]; CTBP2 (BioGRID) [PMID 35831314]; DAZAP1 (BioGRID) [PMID 26344197]; DENND1A (BioGRID) [PMID 33443570]; DENND1B (BioGRID) [PMID 33443570]; DPCD (BioGRID) [PMID 35831314]; DPP4 (BioGRID) [PMID 34709727]; DSG2 (BioGRID) [PMID 35844135]; DTX3 (IntAct/BioGRID) [PMID 32296183]; DUSP12 (BioGRID) [PMID 27432908]; DUSP16 (BioGRID) [PMID 27432908]; DUSP19 (BioGRID) [PMID 27432908]; DUSP21 (BioGRID) [PMID 27432908]; DUSP22 (BioGRID) [PMID 27432908]; DUSP28 (BioGRID) [PMID 27432908]; DUSP3 (BioGRID) [PMID 33961781]; DUSP6 (BioGRID) [PMID 27432908]; DUSP9 (BioGRID) [PMID 27432908]; EGFR (IntAct) [PMID 31585087]; ELAVL1 (BioGRID) [PMID 19322201]; EMD (BioGRID) [PMID 35844135]; ENTPD2 (BioGRID) [PMID 33961781]; EP300 (BioGRID) [PMID 33742100].
ARF5 interacts with EPDR1 (BioGRID) [PMID 33961781]; EPHA2 (BioGRID) [PMID 35844135]; ERBB2 (IntAct/BioGRID) [PMID 31980649]; ERP44 (BioGRID) [PMID 35271311]; ETFA (BioGRID) [PMID 26344197]; EZH2 (BioGRID) [PMID 36517590]; FAF2 (IntAct/BioGRID) [PMID 22119785]; FAM131B (BioGRID) [PMID 35844135]; FAM174A (BioGRID) [PMID 33961781]; FAS (IntAct/BioGRID) [PMID 26186194, 28514442, 33961781]; FBP1 (BioGRID) [PMID 32041737]; FLG2 (BioGRID) [PMID 35844135]; GGA1 (BioGRID) [PMID 11950392]; GHITM (BioGRID) [PMID 33961781]; GINM1 (IntAct/BioGRID) [PMID 26186194, 28514442, 33961781]; GIT1 (BioGRID) [PMID 31863900]; GOLGA5 (BioGRID) [PMID 35844135]; GOLGB1 (BioGRID) [PMID 35844135]; GORAB (BioGRID) [PMID 30631079]; GORASP2 (BioGRID) [PMID 35844135]; GOT1 (BioGRID) [PMID 33961781]; GPI (BioGRID) [PMID 35844135]; GRPR (IntAct/BioGRID) [PMID 28514442, 33961781]; HNRNPH1 (BioGRID) [PMID 26760575]; HRNR (BioGRID) [PMID 35844135].
ARF5 interacts with HSD17B11 (BioGRID) [PMID 34079125]; HSD3B7 (BioGRID) [PMID 34079125]; IGF2R (BioGRID) [PMID 35844135]; IKBKG (BioGRID) [PMID 17030804]; IL20RA (IntAct/BioGRID) [PMID 28514442, 33961781]; IMMP1L (IntAct/BioGRID) [PMID 31617661]; IMMP2L (IntAct/BioGRID) [PMID 31617661]; ITGA4 (BioGRID) [PMID 22623428]; KCNA2 (BioGRID) [PMID 33961781]; KIAA0319L (BioGRID) [PMID 35844135]; KIAA1549 (BioGRID) [PMID 36736316]; KIF23 (BioGRID) [PMID 31586073]; KLK8 (IntAct/BioGRID) [PMID 26186194, 28514442, 33961781]; KRT1 (BioGRID) [PMID 35844135]; KRT10 (BioGRID) [PMID 35844135]; KRT14 (BioGRID) [PMID 35844135]; KRT16 (BioGRID) [PMID 35844135]; KRT2 (BioGRID) [PMID 35844135]; KRT5 (BioGRID) [PMID 35844135]; KRT9 (BioGRID) [PMID 35844135]; LAMTOR1 (BioGRID) [PMID 34079125, 35844135]; LDHA (BioGRID) [PMID 26344197]; LDHAL6A (BioGRID) [PMID 26344197]; LDHAL6B (BioGRID) [PMID 26344197]; LDHB (BioGRID) [PMID 26344197].
ARF5 interacts with LDHC (BioGRID) [PMID 26344197]; LMAN2 (BioGRID) [PMID 35271311]; LMNA (BioGRID) [PMID 35271311]; LRRK2 (IntAct) [PMID 31046837]; LSR (BioGRID) [PMID 35844135]; MAGEA8 (BioGRID) [PMID 33961781]; MAPT (IntAct) [PMID 35063084]; MARCHF4 (BioGRID) [PMID 33961781]; MARCKS (BioGRID) [PMID 34079125]; MCCC1 (BioGRID) [PMID 35844135]; MCM3 (BioGRID) [PMID 35844135]; MED20 (IntAct/BioGRID) [PMID 25281560]; MRI1 (BioGRID) [PMID 35831314]; MYO10 (BioGRID) [PMID 36861887]; NCBP2AS2 (BioGRID) [PMID 35844135]; NECAP2 (BioGRID) [PMID 35844135]; NEDD8-MDP1 (BioGRID) [PMID 33961781]; NIP7 (BioGRID) [PMID 33961781]; NR2C2 (BioGRID) [PMID 30463901]; NT5E (IntAct/BioGRID) [PMID 26186194, 28514442, 33961781]; NUDCD1 (IntAct) [PMID 29021621]; OCLN (BioGRID) [PMID 35844135]; OTUB1 (IntAct) [PMID 26752685]; PARD3 (BioGRID) [PMID 35844135]; PC (BioGRID) [PMID 35844135].
ARF5 interacts with PCBP2 (BioGRID) [PMID 26344197]; PCCA (BioGRID) [PMID 35844135]; PCDH20 (BioGRID) [PMID 33961781]; PCYOX1 (BioGRID) [PMID 33961781]; PDGFRB (IntAct) [PMID 31585087]; PDXDC1 (BioGRID) [PMID 35844135]; PINK1 (BioGRID) [PMID 33961781]; PIP5K1A (HPRD) [PMID 10589680]; PKHD1 (BioGRID) [PMID 35844135]; PLEKHA4 (BioGRID) [PMID 31091453]; PLPPR2 (IntAct/BioGRID) [PMID 26186194, 28514442, 33961781]; PPIAL4G (BioGRID) [PMID 33961781]; PPP2R3A (BioGRID) [PMID 35844135]; PRKN (BioGRID) [PMID 35256949]; PRPS1 (BioGRID) [PMID 35844135]; PSAT1 (BioGRID) [PMID 26344197]; PTPN23 (BioGRID) [PMID 35831314]; RAB11A (IntAct/DIP/BioGRID) [PMID 17030804, 34079125]; RAB11FIP3 (IntAct/DIP/BioGRID/HPRD) [PMID 10593962, 16148947, 17030804, 18685082]; RAB11FIP4 (IntAct/DIP) [PMID 17030804]; RAB5B (BioGRID) [PMID 26344197]; RAB8A (IntAct) [PMID 26824392]; RAC1 (BioGRID) [PMID 31871319]; RAF1 (BioGRID) [PMID 36736316]; RHOBTB3 (IntAct/BioGRID) [PMID 28514442, 33961781].
ARF5 interacts with RICTOR (BioGRID) [PMID 35973513]; RNF123 (BioGRID) [PMID 29676528]; RNF26 (BioGRID) [PMID 26186194]; RNF4 (BioGRID) [PMID 29180619]; RPL11 (BioGRID) [PMID 35844135]; RPL35A (BioGRID) [PMID 33961781]; RPN1 (BioGRID) [PMID 34079125]; RPN2 (BioGRID) [PMID 34079125]; RRP36 (BioGRID) [PMID 35271311]; RYBP (IntAct) [PMID 34316702]; SCAMP1 (BioGRID) [PMID 35844135]; SCYL1 (BioGRID) [PMID 35844135]; SERPINH1 (BioGRID) [PMID 35271311]; SH3BP4 (BioGRID) [PMID 35844135]; SLAMF1 (BioGRID) [PMID 26186194]; SLC15A1 (IntAct/BioGRID) [PMID 28514442, 33961781]; SLC18A1 (IntAct/BioGRID) [PMID 28514442, 33961781]; SLC18A2 (BioGRID) [PMID 33961781]; SLC2A1 (BioGRID) [PMID 33961781]; SLC2A4 (BioGRID) [PMID 16396496]; SLC31A1 (BioGRID) [PMID 33961781]; SLC38A1 (BioGRID) [PMID 35844135]; SLC3A2 (BioGRID) [PMID 35844135]; SNRNP27 (IntAct/BioGRID) [PMID 28514442, 33961781]; SNW1 (IntAct) [PMID 20467437].
ARF5 interacts with SPRTN (BioGRID) [PMID 33567341]; SRPRB (IntAct/BioGRID) [PMID 26186194, 28514442, 33961781]; STAU1 (BioGRID) [PMID 23125841, 36232890]; STX5 (BioGRID) [PMID 35844135]; SYDE2 (BioGRID) [PMID 35844135]; SYNM (BioGRID) [PMID 35844135]; TBC1D22B (BioGRID) [PMID 35844135]; TCTN2 (IntAct/BioGRID) [PMID 26638075]; TGOLN2 (BioGRID) [PMID 26186194]; TIMMDC1 (BioGRID) [PMID 33961781]; TMEM263 (BioGRID) [PMID 35844135]; TMPRSS5 (BioGRID) [PMID 26186194]; TRIM33 (BioGRID) [PMID 35844135]; TRIM67 (BioGRID) [PMID 36215168]; TRIP11 (BioGRID) [PMID 35844135]; TUBA1A (IntAct/BioGRID) [PMID 29568061]; TYMP (BioGRID) [PMID 35831314]; UBE2O (BioGRID) [PMID 36273042]; UNK (BioGRID) [PMID 25737280]; UQCC1 (BioGRID) [PMID 33961781]; VCAM1 (IntAct) [PMID 22623428]; VDAC2 (BioGRID) [PMID 26186194]; VMA21 (BioGRID) [PMID 33961781]; WWP1 (BioGRID) [PMID 31340145]; YWHAZ (BioGRID) [PMID 29530978].
ARF5 interacts with ZCCHC17 (BioGRID) [PMID 35844135]; ZRANB1 (BioGRID) [PMID 35944360].